# NCOA3 (nuclear receptor coactivator 3)

Organism: Homo sapiens
Source: ChEA3 tissue library, innate immunity
Content: genes co-expressed with the factor in samples of this tissue

Co-expressed genes (299):
PIK3CG, STK4, IKZF1, CEP350, ZNF736, MBNL1, SPG11, ZNF808, SCAF11, KDM5A, SETX, CEP192, MOB1A, BIRC6, AL109923.1, VTI1A, LY75-CD302, LCP1, ELF1, TRAPPC8, POLK, ZNF655, ACAP2, USP25, TRAPPC10,
AKAP13, ATP11B, UBR2, ASB7, MAP3K1, TAOK3, MIS18BP1, NAA25, ZNF141, WAPL, NIN, ANKRD44, FAM13B, DOCK10, STAT6, PARP4, TRAPPC11, ZNF800, CNOT1, GRK3, AQR, ARFGEF2, RP11-449H3.3, SEPSECS, ZNF137P,
USP45, AFF1, UTRN, TRIP12, PPHLN1, UHMK1, ATAD2B, SEC31A, PTBP3, ATXN7, ATP6V0A2, AHNAK, TPP2, SMG1P3, IQGAP1, TUT7, EDEM1, ATP11C, DMXL1, CDC40, DOCK8, ROCK1, PRPF40A, BLTP3B, SP1,
LRRFIP1, USP15, TBC1D4, VPS54, ZNF805, ZDHHC13, DENND1B, SLC9A7, ZNF528, MAN1A1, ZFC3H1, MTMR12, LONP2, RP11-244H3.4, LPP, CMTM6, NUFIP2, OTULIN, PIAS1, FYTTD1, TPM3, GFM2, SINHCAF, DOCK11, ZNF761,
TMED8, MCM9, ZBTB33, RIC1, DNAJC13, SMG1P1, ATR, CERS6, TRMT2B, DGKE, BTAF1, ZNF124, ITPR1, TTF2, RAB29, ASXL2, TMCC3, STEEP1, NOTCH2, RPAP3, NSF, ZNF518A, COPB1, NSFP1, PARP8,
ZNF100, NBPF10, QTRT2, PHACTR2, JAK1, DDI2, WDR7, TMEM131L, PTPRC, RP11-488L18.4, RICTOR, GAPVD1, LNPEP, KDM2A, CNOT2, ITCH, UEVLD, ATE1, NUP98, CASP8AP2, AP4E1, AHR, VCPIP1, REL, RAB11FIP1,
MTRR, MAN2A1, NRIP1, KDM2B, CTD-2245F17.3, MORC3, GNL3L, EFCAB14, PPP6R3, SLC37A1, RPS6KA3, TANK, CNOT6L, CYTIP, SNX14, NCKAP1L, ANKRD13A, SF3B1, IDE, PPP1R16B, VPS13C, ASCC3, INO80, MTOR, FRRS1,
EOLA1, RNF6, FNBP1, ADAT1, CICP14, DPP8, FRYL, SPOPL, TBCK, RP11-458D21.5, CASS4, RASSF3, AFTPH, ZNF687, RP11-717K11.2, ZNF227, RELCH, INTS6, ZNF701, SMCR8, IQCB1, XRN2, CEP128, HSH2D, ZNF620,
HELB, SPRED2, UBE2W, HMGN4, QRICH1, EIF2AK4, EPB41, LPGAT1, PRKCB, MBNL3, RAPGEF6, TMLHE, UVRAG, WDR33, PRKD3, SP3, TSSK4, TRMT1L, MBP, SAMD9L, USP53, ANKRD33B, PIBF1, NCOA2, UTP6,
KDM4C, MRE11, PLEKHA2, TRIM38, INO80D, KHNYN, MYL12A, ZBTB38, PPARA, SMG1, FOXN2, FOXN3, STX17, RNF169, TMEM131, BNIP2, MON2, PIKFYVE, COG2, MED13L, KCTD18, WASHC4, PIK3R4, ERV3-1, SLC67A2,
SFT2D2, CDKAL1, NBPF14, TRIM35, LTN1, IRAK4, ST8SIA4, SDAD1, ZNF841, SUZ12, STAMBPL1, ACTR3, DAPP1, TASOR2, CC2D2B, USO1, INVS, ZNF852, PLCL2, NBPF2P, TNPO3, GUCD1, FGD2, SNAP23, SENP1,
CRYBG1, ABCB10, SLC10A7, OFD1, RNF111, ABHD18, RMP64, MCPH1, PTCD3, ZNF224, LY75, SLC33A1, ALPK1, TES, REST, PDS5A, GOLGA8K, MALT1, CDK12, RBM27, ADAR, NUP153, HNRNPA1P49, CBL
